glycolipid transport (GO:0046836)
Homo sapiens, miEAA, GO Annotations indirect mature

microRNAs (7):
- hsa-let-7b-5p
- hsa-miR-32-5p
- hsa-miR-335-5p
- hsa-miR-7-5p
- hsa-miR-877-3p
- hsa-miR-92a-3p
- hsa-miR-92b-3p
